Organism: Xenopus laevis
Source: Gene Ontology annotations
Aspect: cellular component
Evidence codes: IEA electronic annotation

Genes annotated directly (2):
- nhp2.S (NHP2 ribonucleoprotein S homeolog): part of, IEA
- nhp2.L (NHP2 ribonucleoprotein L homeolog): part of, IEA

GO term: box H/ACA snoRNP complex
A box H/ACA small nucleolar ribonucleoprotein complex located in the nucleolus that catalyzes pseudouridylation of ribosomal RNA residues. The complex is composed of four different core proteins that assemble onto a H/ACA guide RNA scaffold that identifies specific uridines in rRNA for modification during ribosome synthesis.
Identifier: GO:0031429
Synonyms: box H/ACA small nucleolar ribonucleoprotein complex; box H/ACA snoRNP pseudouridylase complex
Parent terms: is a box H/ACA RNP complex; is a nuclear protein-containing complex; is a catalytic complex; part of nucleolus
